PMC3153486__F5
Homo sapiens, Harmonizome dataset PFOCR Pathway Figure Associations 2023

Impaired Vascular Contractility and Aortic Wall Degeneration in Fibulin-4 Deficient Mice: Effect of Angiotensin II Type 1 (AT1) Receptor Blockade (Pathway Figure Optical Character Recognition, )

Study: PMC3153486
Link: https://pfocr.wikipathways.org/figures/PMC3153486__F5.html
Set type: pathway

Genes (25):
TNNI3, ACTA1, MYL6, TNNC2, MYH14, TNNC1, MYL9, TNNI1, MYH6, TNNT1, ACTC1, ACTA2, MYL3, ATP2A2, ATP2A3, MYL2, MYH10, ATP2A1, TRDN, MYH8, MYL1, ASPH, TNNT2, MYH7, MYH13
